Organism: Homo sapiens
Source: Enrichr library Rummagene transcription factors
Set type: gene sets mined from supplementary tables of open-access papers
Resource: https://rummagene.com/

Genes (50):
- MCM4 (minichromosome maintenance complex component 4)
- GABRA3 (gamma-aminobutyric acid type A receptor subunit alpha3)
- FABP1 (fatty acid binding protein 1)
- IL6 (interleukin 6)
- MAML1 (mastermind like transcriptional coactivator 1)
- GHRL (ghrelin and obestatin prepropeptide)
- CXCL10 (C-X-C motif chemokine ligand 10)
- JUNB (JunB proto-oncogene, AP-1 transcription factor subunit)
- AKT1S1 (AKT1 substrate 1)
- CTSO (cathepsin O)
- DDIT4 (DNA damage inducible transcript 4)
- TUBA4A (tubulin alpha 4a)
- DNAJB9 (DnaJ heat shock protein family (Hsp40) member B9)
- IKZF2 (IKAROS family zinc finger 2)
- BIK (BCL2 interacting killer)
- WDR43 (WD repeat domain 43)
- LUM (lumican)
- POLR2I (RNA polymerase II subunit I)
- PCDHB1 (protocadherin beta 1)
- KDM4B (lysine demethylase 4B)
- TNFSF10 (TNF superfamily member 10)
- PFKFB1 (6-phosphofructo-2-kinase/fructose-2,6-biphosphatase 1)
- MKI67 (marker of proliferation Ki-67)
- CLTC (clathrin heavy chain)
- OLFM1 (olfactomedin 1)
- PDLIM1 (PDZ and LIM domain 1)
- UBE2NL (ubiquitin conjugating enzyme E2 N like (gene/pseudogene))
- CANX (calnexin)
- UBE2N (ubiquitin conjugating enzyme E2 N)
- NECTIN3 (nectin cell adhesion molecule 3)
- OAZ3 (ornithine decarboxylase antizyme 3)
- PMVK (phosphomevalonate kinase)
- KIF2C (kinesin family member 2C)
- RHAG (Rh associated glycoprotein)
- MYH8 (myosin heavy chain 8)
- AGXT (alanine--glyoxylate aminotransferase)
- INSIG1 (insulin induced gene 1)
- CASP1 (caspase 1)
- TLE3 (TLE family member 3, transcriptional corepressor)
- IDH1 (isocitrate dehydrogenase (NADP(+)) 1)
- ABCC8 (ATP binding cassette subfamily C member 8)
- WNT5A (Wnt family member 5A)
- P4HA2 (prolyl 4-hydroxylase subunit alpha 2)
- PPP1R15A (protein phosphatase 1 regulatory subunit 15A)
- CYB5A (cytochrome b5 type A)
- ATRN (attractin)
- IL1B (interleukin 1 beta)
- KCNJ8 (potassium inwardly rectifying channel subfamily J member 8)
- ATP5F1A (ATP synthase F1 subunit alpha)
- SCP2 (sterol carrier protein 2)

Gene set: PMC8724844-bt-30-1-98-supple2.xlsx-Hallmark pathways-KLF6 KLF6
Study: PMC8724844
